GO term: collagen type IX trimer
Species: Sus scrofa
Database: Gene Ontology annotations
Description: A collagen heterotrimer containing type IX alpha chains in alpha1(IX)alpha2(IX)alpha3(IX) trimers; type IX collagen triple helices associate to form a structure that links glycosaminoglycans to type II collagen fibrils.
Identifier: GO:0005594
Parent terms: is a FACIT collagen trimer
Aspect: cellular component
Evidence codes: IBA biological aspect of ancestor; IEA electronic annotation

Genes annotated directly (3):
- COL9A3 (collagen type IX alpha 3 chain): part of, IBA; IEA
- COL9A2 (collagen type IX alpha 2 chain): part of, IBA
- COL9A1 (collagen type IX alpha 1 chain): part of, IBA; IEA
